# Cancer stem cell, Liver, Liver Cancer

Organism: Homo sapiens
Source: CellMarker 2.0
Tissue: Liver
Condition: Liver Cancer

Marker genes (21):
- TRO (trophinin): experiment (PMID 24713374)
- KLF8 (KLF transcription factor 8): experiment (PMID 27478926)
- ICAM1 (intercellular adhesion molecule 1): reported as CD54; experiment (PMID 22152385)
- OV6: experiment (PMID 19728923)
- PROM1 (prominin 1): reported as CD133; experiment (PMID 19724856, 19728923, 20511115, 20682318, 22079466, 22999864, 24616575, 25301737, 26154152, 26758620, 28671046, 34649567); review (PMID 22459349)
- POU5F1 (POU class 5 homeobox 1): reported as OCT4; experiment (PMID 27793160)
- SOX2 (SRY-box transcription factor 2): experiment (PMID 25487874)
- Doublecortin-like kinase 1: experiment (PMID 27694285)
- AFP (alpha fetoprotein): experiment (PMID 27650540)
- BIRC5 (baculoviral IAP repeat containing 5): experiment (PMID 33893148)
- CHEK1 (checkpoint kinase 1): experiment (PMID 33893148)
- OCT4A: experiment (PMID 25487874)
- CD44 (CD44 molecule (IN blood group)): experiment (PMID 20511115, 27650540); review (PMID 27640754)
- GPC3 (glypican 3): experiment (PMID 27650540)
- ALDH: experiment (PMID 20511115)
- EPCAM (epithelial cell adhesion molecule): experiment (PMID 19728923, 20682318, 24616575, 27793160, 28522194)
- CD24 (CD24 molecule): experiment (PMID 28671046)
- NCAM1 (neural cell adhesion molecule 1): reported as CD56; experiment (PMID 22152385)
- ANPEP (alanyl aminopeptidase, membrane): reported as CD13; experiment (PMID 21480341, 27650540, 27793160, 34649567)
- THY1 (Thy-1 cell surface antigen): reported as CD90; experiment (PMID 19728923, 20511115, 24616575, 26556861, 27633757, 27650540, 27793160); review (PMID 27640754)
- PLK1 (polo like kinase 1): experiment (PMID 33893148)

Papers: Effect of CD133/prominin-1 antisense oligodeoxynucleotide on in vitro growth characteristics of Huh-7 human hepatocarcinoma cells and U251 human glioma cells. Oncology reports 2009 (PMID 19724856) | [Progress and prospects in cancer stem cell research for hepatocellular carcinoma]. Ai zheng = Aizheng = Chinese journal of cancer 2009 (PMID 19728923) | Immunohistochemical staining of cancer stem cell markers in hepatocellular carcinoma. Experimental and molecular pathology 2010 (PMID 20511115) | Granulin-epithelin precursor and ATP-dependent binding cassette (ABC)B5 regulate liver cancer cell chemoresistance. Gastroenterology 2010 (PMID 20682318) | CD13: Waving the flag for a novel cancer stem cell target. Hepatology (Baltimore, Md.) 2011 (PMID 21480341) | CD133+ liver cancer stem cells modulate radioresistance in human hepatocellular carcinoma. Cancer letters 2011 (PMID 22079466) | [The effect of 5-fluorouracil on enriching cancer stem cells of hepatoma cell line BEL-7402]. Zhonghua gan zang bing za zhi = Zhonghua ganzangbing zazhi = Chinese journal of 2011 (PMID 22152385) | Targeting a cornerstone of radiation resistance: cancer stem cell. Cancer letters 2012 (PMID 22459349)
